Gene list: Congenital hypotrichosis milia
Species: Homo sapiens
Database: Enrichr library Rare Diseases AutoRIF Gene Lists
Set type: genes associated with a disease
Resource: https://amp.pharm.mssm.edu/geneshot/

Genes (12):
BRAF, CD34, CD4, COL17A1, ITGA6, ITGB4, LAMA3, LAMB3, LAMC2, OFD1, PALM, PLEC
